CDK3 (cyclin dependent kinase 3)
Homo sapiens, KEA3, PIPs library

Content: binding partners predicted by PIPs

Interacting proteins (11):
- CCNB2 (cyclin B2)
- PRKCE (protein kinase C epsilon)
- CDC25A (cell division cycle 25A)
- CDC25C (cell division cycle 25C)
- PSMB2 (proteasome 20S subunit beta 2)
- GTF2B (general transcription factor IIB)
- PPP2R5D (protein phosphatase 2 regulatory subunit B'delta)
- POLA1 (DNA polymerase alpha 1, catalytic subunit)
- PLK1 (polo like kinase 1)
- PDPK1 (3-phosphoinositide dependent protein kinase 1)
- ARHGAP12 (Rho GTPase activating protein 12)
